GO term: cellular response to interleukin-6
Species: Xenopus tropicalis
Database: Gene Ontology annotations
Description: Any process that results in a change in state or activity of a cell (in terms of movement, secretion, enzyme production, gene expression, etc.) as a result of an interleukin-6 stimulus.
Identifier: GO:0071354
Synonyms: cellular response to IL-6
Parent terms: is a response to interleukin-6; is a cellular response to cytokine stimulus
Child terms with annotated genes: interleukin-6-mediated signaling pathway (1)
Aspect: biological process
Evidence codes: IBA biological aspect of ancestor; IEA electronic annotation

Genes annotated directly (1):
- sbno2 (strawberry notch homolog 2): acts upstream of or within, IEA | involved in, IBA

Further genes annotated to more specific terms (1):
il6
